Disease: autosomal dominant ichthyosis vulgaris
Species: Homo sapiens
Database: GenCC gene-disease validity submissions
Identifier: MONDO:0007810

Genes (1):
- FLG (filaggrin): strong (autosomal dominant, Genomics England PanelApp); strong (autosomal dominant, Labcorp Genetics (formerly Invitae)) PMID:16444271 PMID:17417636; definitive (semidominant, Laboratory for Molecular Medicine); limited (autosomal recessive, G2P) PMID:16444271 PMID:17291859
